# Hereditary Diffuse Leukoencephalopathy with Spheroids

Organism: Homo sapiens
Source: DisGeNET, all sources
Class: Disease or Syndrome

Score 0.3 or more (2):
CSF1R, AARS2

Score below 0.1, mostly text-mined (7):
CSF1, AARS1, AIF1, CSF2, MAPT, CTSA, TYROBP

UMLS: C3711381
